Noonan syndrome 5
Caenorhabditis elegans, Alliance of Genome Resources disease annotations

A Noonan syndrome that has material basis in mutation in the RAF1 gene.

Identifier: DOID:0060583
Synonyms: NS5
Parent terms: is a autosomal dominant disease; is a Noonan syndrome
Evidence codes: IEA electronic annotation

Associated genes (1):
- lin-45 (Raf homolog serine/threonine-protein kinase): implicated via orthology, IEA based on RAF1 (Hsa), Raf1 (Mmu)
